Gene list: butaprost
Species: Homo sapiens
Database: Harmonizome dataset CTD Gene-Chemical Interactions
Link: http://ctdbase.org/detail.go?type=chem&acc=C048491
Set type: chemical
Association: gene-chemical associations by manual literature curation
Measurement: association by literature curation

Genes (7):
- EGFR (epidermal growth factor receptor)
- STAT3 (signal transducer and activator of transcription 3)
- PTGS2 (prostaglandin-endoperoxide synthase 2)
- CALCA (calcitonin related polypeptide alpha)
- HSD11B1 (hydroxysteroid 11-beta dehydrogenase 1)
- TAC1 (tachykinin precursor 1)
- BIRC5 (baculoviral IAP repeat containing 5)
